Compound: PD180639
Species: Homo sapiens
Database: Probes & Drugs

Targets (6):
- CA1 (carbonic anhydrase 1): biochemical pActivity 5.27
- CA12 (carbonic anhydrase 12): biochemical pActivity 9.16
- CA14 (carbonic anhydrase 14): biochemical pActivity 8.66
- CA2 (carbonic anhydrase 2): biochemical pActivity 6.89
- CA7 (carbonic anhydrase 7): biochemical pActivity 8.72
- CA9 (carbonic anhydrase 9): biochemical pActivity 8.43
